Organism: Homo sapiens
Source: miEAA, GO Annotations indirect mature

microRNAs (4):
- hsa-miR-552-5p
- hsa-miR-200a-3p
- hsa-miR-141-3p
- hsa-miR-302c-5p

microRNA set: cervix development (GO:0060067)
